Organism: Homo sapiens
Source: Harmonizome dataset NURSA Protein-Protein Interactions
Set type: interacting protein
Association: protein-protein associations by co-occurrence of proteins in complexes recovered using IP-MS
Measurement: protein complex by immuno-precipitation followed by mass spectrometry

Genes (2):
- OSBPL10 (oxysterol binding protein like 10)
- OSBPL11 (oxysterol binding protein like 11)

Gene set: OSBPL9
oxysterol binding protein-like 9. This gene encodes a member of the oxysterol-binding protein (OSBP) family, a group of intracellular lipid receptors. Most members contain an N-terminal pleckstrin homology domain and a highly conserved C-terminal OSBP-like sterol-binding domain, although some members contain only the sterol-binding domain. This family member functions as a cholesterol transfer protein that regulates Golgi structure and function. Multiple transcript variants, most of which encode distinct isoforms, have been identified. Related pseudogenes have been identified on chromosomes 3, 11 and 12. [provided by RefSeq, Jul 2010] (NCBI Entrez Gene Database, 114883)
Link: http://www.ncbi.nlm.nih.gov/gene/114883
